Phenotype: increased KLRG1-positive T-helper cell number
Species: Mus musculus
Database: Mouse Genome Informatics, Mammalian Phenotype annotations of single-gene genotypes
Description: increase in the number of CD4-positive alpha-beta T-helper cells expressing KLRG1, a marker associated with activation
Identifier: MP:0013775
Parent terms: is a abnormal KLRG1-positive T-helper cell number

Genes whose perturbation gives this phenotype (5):
- Arpc1b (actin related protein 2/3 complex, subunit 1B): Arpc1b<tm1a(EUCOMM)Wtsi>/Arpc1b<tm1a(EUCOMM)Wtsi>
- Cog6 (component of oligomeric golgi complex 6): Cog6<tm1a(EUCOMM)Wtsi>/Cog6<tm1a(EUCOMM)Wtsi>
- Dph6 (diphthamine biosynthesis 6): Dph6<tm1a(KOMP)Wtsi>/Dph6<tm1a(KOMP)Wtsi>
- Sik3 (SIK family kinase 3): Sik3<tm1a(EUCOMM)Hmgu>/Sik3<tm1a(EUCOMM)Hmgu>
- Zfp616 (zinc finger protein 616): Zfp616<tm1b(KOMP)Wtsi>/Zfp616<tm1b(KOMP)Wtsi>
